positive regulation of monocyte differentiation (GO:0045657)
Mus musculus, miEAA, GO Annotations indirect mature

microRNAs (29):
mmu-miR-384-5p, mmu-miR-466i-5p, mmu-miR-129-5p, mmu-miR-215-5p, mmu-miR-30e-5p, mmu-miR-150-5p, mmu-miR-5107-5p, mmu-miR-466k, mmu-miR-3081-3p, mmu-miR-2139, mmu-miR-200c-3p, mmu-miR-338-3p, mmu-miR-466d-5p, mmu-miR-24-3p, mmu-miR-16-5p, mmu-miR-466l-5p, mmu-miR-30a-5p, mmu-miR-125b-5p, mmu-miR-30b-5p, mmu-miR-30c-5p, mmu-miR-30d-5p, mmu-miR-504-5p, mmu-miR-122-5p, mmu-miR-29b-3p, mmu-miR-709,
mmu-miR-200b-3p, mmu-miR-3108-5p, mmu-miR-199a-5p, mmu-miR-138-5p
